# epidermal growth factor receptor activity

Organism: Rattus norvegicus
Source: Gene Ontology annotations
Aspect: molecular function
Evidence codes: IDA direct assay; IEA electronic annotation; IMP mutant phenotype; ISO sequence orthology; ISS sequence or structural similarity; TAS traceable author statement

Combining with an epidermal growth factor receptor ligand and transmitting the signal across the plasma membrane to initiate a change in cell activity.

Genes annotated directly (4):
- Efemp1 (EGF-like fibulin extracellular matrix protein 1): enables, ISS; ISO
- Egfr (epidermal growth factor receptor): contributes to, ISO | enables, IDA PMID:11796513; TAS PMID:12107054; IMP PMID:15486316; IEA; 1 more
- Erbb4 (erb-b2 receptor tyrosine kinase 4): enables, ISO
- Nrg2 (neuregulin 2): enables, IDA PMID:9348101

Identifier: GO:0005006
Synonyms: EGF receptor activity; EGFR; epidermal growth factor-activated receptor activity; TGF-alpha receptor activity; transforming growth factor-alpha receptor activity
Parent terms: is a transmembrane receptor protein tyrosine kinase activity
